GO term: regulation of progesterone secretion
Species: Rattus norvegicus
Database: Gene Ontology annotations
Description: Any process that modulates the frequency, rate or extent of progesterone secretion.
Identifier: GO:2000870
Parent terms: is a regulation of female gonad development; is a regulation of steroid hormone secretion
Regulates: regulates progesterone secretion
Child terms with annotated genes: negative regulation of progesterone secretion (1); positive regulation of progesterone secretion (3)
Aspect: biological process
Evidence codes: IEA electronic annotation; ISO sequence orthology

Genes annotated directly (1):
- Gdf9 (growth differentiation factor 9): involved in, IEA; ISO

Further genes annotated to more specific terms (4):
- Mfn2 (mitofusin 2)
- Retn (resistin)
- Runx1 (RUNX family transcription factor 1)
- Tp53 (tumor protein p53)
